SH3 1
Caenorhabditis elegans, WormEnrichr library Pfam Domains 2019

Set type: genes whose proteins contain a domain or belong to a family

Genes (11):
abl-1 ape-1 ced-2 plc-3 sem-5 src-1 src-2 stam-1 toca-1 toca-2 unc-57
